Relations of Homo sapiens GGA2 in curated interaction databases, through Pathway Commons

GGA2 interacts with ADAL (BioGRID) [PMID 35831314]; ADRA2B (IntAct/BioGRID) [PMID 27901063]; AP1G1 (BioGRID) [PMID 12215646]; AP2B1 (BioGRID) [PMID 34079125]; APP (BioGRID) [PMID 21832049]; ARF1 (IntAct/BioGRID/HPRD) [PMID 10747089, 11950392]; ARF3 (BioGRID/HPRD) [PMID 10749927, 35844135]; ARF4 (BioGRID) [PMID 35844135]; ARF6 (IntAct/BioGRID) [PMID 22522702, 31076515]; ARHGAP29 (BioGRID) [PMID 31076515]; ATG16L1 (BioGRID) [PMID 37689310]; ATG9A (BioGRID) [PMID 34369648]; ATXN1 (IntAct/BioGRID) [PMID 23275563]; BACE1 (IntAct/BioGRID/HPRD) [PMID 12135764, 14567678, 26053850]; BACE2 (BioGRID) [PMID 12135764]; CA8 (IntAct/BioGRID) [PMID 25416956, 25910212]; CAVIN1 (BioGRID) [PMID 31076515]; CCDC91 (BioGRID/HPRD) [PMID 12808037]; CLINT1 (IntAct/BioGRID/HPRD) [PMID 12213833, 12429846, 28514442, 33961781]; CLTA (BioGRID) [PMID 34079125]; CLTC (BioGRID/HPRD) [PMID 11301005, 11387476, 17344219, 31076515]; CPLX1 (BioGRID) [PMID 22939629]; EGFR (BioGRID) [PMID 29358589, 30578931]; EPOR (IntAct) [PMID 27901063]; ETS1 (IntAct) [PMID 37219487].
GGA2 interacts with FBXO7 (BioGRID) [PMID 27503909]; FGFR1 (IntAct/BioGRID) [PMID 35384245]; FGFR2 (IntAct/BioGRID) [PMID 35384245]; FGFR4 (IntAct/BioGRID) [PMID 35384245]; GGA1 (IntAct/BioGRID) [PMID 14638859, 28514442, 33961781]; GGA3 (IntAct/BioGRID) [PMID 14638859, 31076515]; GOLGA2 (IntAct/BioGRID) [PMID 27107012]; GOLGA5 (BioGRID) [PMID 31076515]; GTPBP4 (IntAct) [PMID 37219487]; HDDC3 (BioGRID) [PMID 35831314]; HGS (IntAct/BioGRID) [PMID 15611048, 19019082]; HTR5BP (BioGRID) [PMID 31076515]; HTT (IntAct/BioGRID) [PMID 23275563]; IGF2R (IntAct/BioGRID/HPRD) [PMID 11387475, 11387476, 11390366, 11859375, 14567678, 29358589 and 1 more]; ITGB1 (BioGRID) [PMID 31076515]; JUN (IntAct) [PMID 37219487]; LMCD1 (BioGRID) [PMID 35831314]; LRP10 (BioGRID) [PMID 31076515]; LRP3 (IntAct/HPRD) [PMID 11390366]; M6PR (BioGRID/HPRD) [PMID 11387475]; MAP1A (BioGRID) [PMID 10747088]; MAP3K1 (BioGRID) [PMID 25260751]; MBOAT7 (BioGRID) [PMID 31076515]; MEMO1 (IntAct/BioGRID) [PMID 32296183]; NECAP2 (BioGRID) [PMID 14665628].
GGA2 interacts with NINL (BioGRID) [PMID 28718761]; NPM1 (IntAct) [PMID 37219487]; NTRK1 (BioGRID) [PMID 26446845]; PHLDB2 (BioGRID) [PMID 31076515]; PI4KB (BioGRID) [PMID 28289207]; PICALM (BioGRID) [PMID 31076515]; PIN1 (IntAct/BioGRID/HPRD) [PMID 16189514]; RAB10 (BioGRID) [PMID 31076515]; RAB13 (BioGRID) [PMID 31076515]; RABEP1 (IntAct/BioGRID/HPRD) [PMID 10747088, 11387476, 12505986, 14636058, 14665628, 16473621 and 2 more]; RABGEF1 (HPRD) [PMID 12505986]; RAD51AP1 (HPRD) [PMID 14665628]; RNF11 (BioGRID) [PMID 25195858]; RPS6KA1 (BioGRID) [PMID 31076515]; RPS6KA3 (BioGRID) [PMID 31678930]; RPS6KA6 (IntAct/BioGRID) [PMID 31678930, 32707033]; RTN4IP1 (IntAct/BioGRID) [PMID 32296183]; SEC23B (BioGRID) [PMID 31076515]; SMAP2 (BioGRID) [PMID 29395067]; SORL1 (IntAct/BioGRID/HPRD) [PMID 11821067, 30679749, 32814053]; SORT1 (IntAct/BioGRID/HPRD) [PMID 11331584, 11390366, 11821067]; SPG21 (IntAct/BioGRID) [PMID 16189514, 32296183]; STAB1 (BioGRID) [PMID 15345724]; SYNCRIP (HPRD) [PMID 16189514]; SYNRG (IntAct/BioGRID/HPRD) [PMID 10747088, 10814529].
GGA2 interacts with TOLLIP (BioGRID) [PMID 15047686]; TRIM23 (IntAct/BioGRID/HPRD) [PMID 16189514]; UBA1 (IntAct) [PMID 25260751]; UBE2N (IntAct) [PMID 25260751]; UBE2V1 (IntAct) [PMID 25260751]; UBQLN2 (BioGRID) [PMID 33277362]; VCP (BioGRID) [PMID 23383273]; VPS18 (BioGRID) [PMID 16996030]; VPS33A (BioGRID) [PMID 29778605]; XPO1 (BioGRID) [PMID 26673895]; ZBED6 (BioGRID) [PMID 31076515].